Gene set: MP_ABSENT_ECTOPLACENTAL_CAVITY
Species: Mus musculus
Database: MSigDB 2026.2.Mm, Mammalian Phenotype Ontology
Description: absence of the closed space within the ectoplacental cone, formed by the fusion of the parts of the amniotic fold that separate it from the amniotic cavity
Exact source: MP:0011207

Members (8):
Tfap2c, Exosc1, Arfrp1, Rab10, Tln1, Hnf1b, Rangap1, Prmt1
